Disease: amyotrophic lateral sclerosis type 2
Species: Xenopus tropicalis
Database: Alliance of Genome Resources disease annotations
Description: An amyotrophic lateral sclerosis that has material basis in mutation in the alsin gene on chromosome 2.
Identifier: DOID:0060194
Synonyms: ALS2; amyotrophic lateral sclerosis 2; AMYOTROPHIC LATERAL SCLEROSIS TYPE 2, JUVENILE; juvenile amyotrophic lateral sclerosis 2
Parent terms: is a Juvenile Amyotrophic Lateral Sclerosis
Evidence codes: IEA electronic annotation

Associated genes (2):
- als2 (ALS2, alsin Rho guanine nucleotide exchange factor): implicated via orthology, IEA based on ALS2 (Hsa), Als2 (Dme), Als2 (Mmu)
- als2cl (ALS2 C-terminal like): implicated via orthology, IEA based on Als2 (Dme)
